Gene list: TG(18:2(9Z,12Z)/18:3(6Z,9Z,12Z)/20:2n6)
Species: Homo sapiens
Database: Harmonizome dataset HMDB Metabolites of Enzymes
Link: http://www.hmdb.ca/metabolites/HMDB52638
Set type: metabolite
Association: protein-metabolite associations by manual literature curation
Measurement: association by literature curation

Genes (34):
- APOA1 (apolipoprotein A1)
- APOA4 (apolipoprotein A4)
- APOA5 (apolipoprotein A5)
- APOB (apolipoprotein B)
- APOC3 (apolipoprotein C3)
- APOE (apolipoprotein E)
- CD36 (CD36 molecule (CD36 blood group))
- CEL (carboxyl ester lipase)
- CES1 (carboxylesterase 1)
- CETP (cholesteryl ester transfer protein)
- CPT1A (carnitine palmitoyltransferase 1A)
- CPT1B (carnitine palmitoyltransferase 1B)
- CPT2 (carnitine palmitoyltransferase 2)
- DGAT1 (diacylglycerol O-acyltransferase 1)
- DGAT2 (diacylglycerol O-acyltransferase 2)
- LIPA (lipase A, lysosomal acid type)
- LIPC (lipase C, hepatic type)
- LIPE (lipase E, hormone sensitive type)
- LIPF (lipase F, gastric type)
- LIPG (lipase G, endothelial type)
- LPL (lipoprotein lipase)
- MGLL (monoglyceride lipase)
- MOGAT1 (monoacylglycerol O-acyltransferase 1)
- MOGAT2 (monoacylglycerol O-acyltransferase 2)
- MOGAT3 (monoacylglycerol O-acyltransferase 3)
- MTTP (microsomal triglyceride transfer protein)
- P4HB (prolyl 4-hydroxylase subunit beta)
- PLB1 (phospholipase B1)
- PNLIP (pancreatic lipase)
- PNLIPRP1 (pancreatic lipase related protein 1)
- PNLIPRP2 (pancreatic lipase related protein 2 (gene/pseudogene))
- PNPLA3 (patatin like domain 3, 1-acylglycerol-3-phosphate O-acyltransferase)
- PNPLA4 (patatin like domain 4, phospholipase and triacylglycerol lipase)
- SLC27A1 (solute carrier family 27 member 1)
